Organism: Homo sapiens
Source: miEAA, miRWalk GO mature

microRNAs (6):
- hsa-miR-128-3p
- hsa-miR-196a-5p
- hsa-miR-10a-5p
- hsa-miR-138-5p
- hsa-miR-16-5p
- hsa-miR-375-3p

microRNA set: GO0097120 receptor localization to synapse
